# ASCL1 (achaete-scute family bHLH transcription factor 1)

Organism: Homo sapiens
Source: DoRothEA
Confidence scale: A (highest, curated) to E (lowest, predicted from motifs or co-expression)

Confidence C, negative mode of regulation (1):
- PCSK6 (proprotein convertase subtilisin/kexin type 6)

Confidence C, positive mode of regulation (53):
- ADCY5 (adenylate cyclase 5)
- ADGRG1 (adhesion G protein-coupled receptor G1)
- AGBL4 (AGBL carboxypeptidase 4)
- ANK1 (ankyrin 1)
- ARHGEF10L (Rho guanine nucleotide exchange factor 10 like)
- ARK2C (arkadia (RNF111) C-terminal like ring finger ubiquitin ligase 2C)
- ATP11A (ATPase phospholipid transporting 11A)
- BAHCC1 (BAH domain and coiled-coil containing 1)
- CCDC57 (coiled-coil domain containing 57)
- CCDC88B (coiled-coil and HOOK domain protein 88B)
- CCDC88C (coiled-coil and HOOK domain protein 88C)
- CCNY (cyclin Y)
- CHRNB4 (cholinergic receptor nicotinic beta 4 subunit)
- CPLX2 (complexin 2)
- DLGAP4 (DLG associated protein 4)
- FAM13A (family with sequence similarity 13 member A)
- FARP1 (FERM, ARH/RhoGEF and pleckstrin domain protein 1)
- FHL2 (four and a half LIM domains 2)
- GOLM1 (golgi membrane protein 1)
- HPCAL1 (hippocalcin like 1)
- IQSEC1 (IQ motif and Sec7 domain ArfGEF 1)
- KALRN (kalirin RhoGEF kinase)
- LFNG (LFNG O-fucosylpeptide 3-beta-N-acetylglucosaminyltransferase)
- LGR6 (leucine rich repeat containing G protein-coupled receptor 6)
- MPRIP (myosin phosphatase Rho interacting protein)
- MYO7A (myosin VIIA)
- NCOR2 (nuclear receptor corepressor 2)
- NIBAN2 (niban apoptosis regulator 2)
- NOL4L (nucleolar protein 4 like)
- PGS1 (phosphatidylglycerophosphate synthase 1)
- PKP1 (plakophilin 1)
- PLA2G6 (phospholipase A2 group VI)
- PLXNA2 (plexin A2)
- PPM1H (protein phosphatase, Mg2+/Mn2+ dependent 1H)
- PTPRD (protein tyrosine phosphatase receptor type D)
- PTPRT (protein tyrosine phosphatase receptor type T)
- RBFOX3 (RNA binding fox-1 homolog 3)
- RUNX1 (RUNX family transcription factor 1)
- SMPD3 (sphingomyelin phosphodiesterase 3)
- SPOCK1 (SPARC (osteonectin), cwcv and kazal like domains proteoglycan 1)
- ST18 (ST18 C2H2C-type zinc finger transcription factor)
- TACC2 (transforming acidic coiled-coil containing protein 2)
- TCF20 (transcription factor 20)
- TIAM1 (TIAM Rac1 associated GEF 1)
- TLE5 (TLE family member 5, transcriptional modulator)
- TMEM132D (transmembrane protein 132D)
- TMEM163 (transmembrane protein 163)
- TNR (tenascin R)
- TP73 (tumor protein p73)
- TRIO (trio Rho guanine nucleotide exchange factor)
- VAV2 (vav guanine nucleotide exchange factor 2)
- WSCD1 (WSC domain sialate O sulfotransferase 1)
- ZDHHC14 (zDHHC palmitoyltransferase 14)
